Term: placenta
Species: Mus musculus
Database: TISSUES (Jensen lab), knowledge channel; confidence from 1 to 5
Description: The vascular organ in mammals except monotremes and marsupials that unites the fetus to the maternal uterus and mediates its metabolic exchanges through a more or less intimate association of uterine mucosal with chorionic and usually allantoic tissues; also: an analogous organ in another animal.
Identifier: BTO:0001078
Parent terms: is a internal female genital organ; part of fetus
Aspect: BrendaTissueOBO

Genes annotated directly: confidence 4, UniProtKB-RC (109):
Usp39, Prl2a1, Fam111a, Fkbp8, Psmd10, Slc6a2, Prdm16, Luc7l3, Pus10, Mcoln1, Pcmtd2, Ppp1ca, Tmsb10, Fyttd1, Uimc1, Tmem171, Sf3b2, Limd2, Calm2, Tmsb10b, Ctsj, Ccl27a, Cmtm3, Prl8a6, Rgs16,
Prl2b1, Gpr4, Ivns1abp, Hbb-bs, Usb1, Tead3, Aida, Paip2, Tuba1a, 4833439L19Rik, Rnf181, Ergic2, Tpt1, Vmac, Ppp1r15b, Calm1, Prl7a2, Acd, Prl8a8, Etfa, Pgc, Myh9, Tmem33, Rtcb, AA986860,
Ccl27al, Ccndbp1, Ints11, Acvrl1, Msmo1, Sirpa, Ccl27b, Nebl, Spg21, Trf, Gabarapl1, Hadh, Msl2, Rnf185, Crim1, Pde12, Alpl, Cd320, Myo1c, Pih1d1, Zfp62, Prpf4, Dlk1, Prl7c1, Slf1,
Ccl27-2, Trim25, Ap4s1, Chp1, Lama4, Ezh2, Vps26a, Cops8, Arf2, Ufm1, Fmr1nb, H13, Cdc42se2, Rpap2, Otub1, Calm3, Mrgprg, Smad7, Plpp5, Cwf19l2, Krt8, Itpr3, Prdm1, Rpl39, Tspan13,
Jpt1, Ubn1, Bspry, Sod2, Mrpl24, Elp2, Gcm1, Sparc, Clk3
